# protein secretion: abnormal

Organism: Saccharomyces cerevisiae S288C
Source: Saccharomyces Genome Database phenotype annotations

Transport of proteins out of the cell by fusion of a membrane-bounded vesicle containing the proteins by fusion of the vesicle with the plasma membrane.

Genes whose perturbation gives this phenotype (19):
- AVL9 (Avl9p): null, classical genetics, defective in late secretory pathway PMID:17229886
- PMI40 (mannose-6-phosphate isomerase PMI40): conditional, classical genetics, phosphate-free medium | elevated temperature (37°C), defect is rescued by addition of 5 mM D-mannose PMID:2002003
- TLG2 (t-SNARE syntaxin TLG2): null, classical genetics, partial secretion of Golgi-modified p2CPY form; 20% PMID:9565594
- ERD2 (Erd2p): unspecified, classical genetics PMID:2194670
- DHH1 (DExD/H-box ATP-dependent RNA helicase DHH1): null, classical genetics, Immunodetection experiment on intact cells PMID:20043226
- YPT1 (Rab family GTPase YPT1): conditional, classical genetics, elevated temperature (37°C) PMID:18568365
- HHY1 (Hhy1p): null, classical genetics, Immunodetection experiment on intact cells PMID:20043226
- COP1 (coatomer subunit alpha): conditional, classical genetics PMID:17101773
- CDC42 (Rho family GTPase CDC42): reduction of function, classical genetics, mutant exhibits a disorganized secretion pattern of both FAP-Scw4 and also FAP-Gas1 at the zone of c PMID:41160431
- LTE1 (mitotic regulator LTE1): null, classical genetics PMID:17121813
- ARF1 (Arf family GTPase ARF1): null, classical genetics, Immunodetection experiment on intact cells PMID:20043226
- HRD3 (ubiquitin ligase complex subunit HRD3): null, classical genetics PMID:9880808
- BUG1 (Bug1p): null, classical genetics PMID:16269340
- COG3 (Golgi transport complex subunit COG3): conditional, classical genetics, elevated temperature (36°C) PMID:10588657
- SLY1 (syntaxin-binding protein): conditional, classical genetics, elevated temperature (37°C), cells secrete a significant amount of underglycosylated invertase; similar results with sly1-2 and s PMID:15958490
- INP53 (phosphatidylinositol-3-/phosphoinositide 5-phosphatase INP53): null, classical genetics, defective processing due to altered steady state levels of Kex2p PMID:9265642; unspecified, classical genetics, partial secretion of glycosylated p2CPY PMID:10628971; unspecified, classical genetics, reduced temperature (20°C) PMID:10628971; 2 more
- SEC28 (coatomer subunit epsilon): null, classical genetics PMID:17101773
- SEC27 (coatomer subunit beta'): conditional, classical genetics PMID:17101773
- SAC1 (phosphatidylinositol-3-phosphatase SAC1): conditional, classical genetics, shifted from 2% to 0.1% glucose | reduced temperature (14°C), depression of external invertase even in 2% glucose PMID:2656401
